GO term: mammary gland development
Species: Rattus norvegicus
Database: Gene Ontology annotations
Description: The process whose specific outcome is the progression of the mammary gland over time, from its formation to the mature structure. The mammary gland is a large compound sebaceous gland that in female mammals is modified to secrete milk. Its development starts with the formation of the mammary line and ends as the mature gland cycles between nursing and weaning stages.
Identifier: GO:0030879
Parent terms: is a gland development
Child terms with annotated genes: lactation (69); thelarche (6); mammary gland morphogenesis (64); mammary gland fat development (1); nipple development (3); mammary gland epithelium development (72); mammary gland lobule development (22)
Aspect: biological process
Evidence codes: IBA biological aspect of ancestor; IEA electronic annotation; IEP expression pattern; IMP mutant phenotype; ISO sequence orthology; ISS sequence or structural similarity

Genes annotated directly (12):
- Arhgap35 (Rho GTPase activating protein 35): involved in, ISS; IEA; ISO
- Arhgap5 (Rho GTPase activating protein 5): acts upstream of or within, ISO | involved in, IEP PMID:10939588
- Brca2 (BRCA2, DNA repair associated): involved in, IMP PMID:16964288
- Erbb4 (erb-b2 receptor tyrosine kinase 4): involved in, IEP PMID:10653587; IEA
- Fasn (fatty acid synthase): involved in, ISO
- Itga2 (integrin subunit alpha 2): involved in, IEP PMID:11341970
- Lbh (LBH regulator of WNT signaling pathway): involved in, ISO
- Muc4 (mucin 4, cell surface associated): involved in, IEP PMID:15499570
- Notch4 (notch receptor 4): involved in, ISO
- Prl (prolactin): acts upstream of or within, ISO | involved in, IBA
- Sox9 (SRY-box transcription factor 9): involved in, IEA; ISO
- Tbx3 (T-box transcription factor 3): acts upstream of or within, ISO | involved in, ISS; IEA; ISO

Genes annotated directly: acts upstream of or within, ISO (29):
- B4galt1 (beta-1,4-galactosyltransferase 1)
- Bcl2l11 (Bcl2-like 11)
- Cav1 (caveolin 1)
- Creb1 (cAMP responsive element binding protein 1)
- Csmd1 (CUB and Sushi multiple domains 1)
- Cyp19a1 (cytochrome P450, family 19, subfamily a, polypeptide 1)
- Fbxo30 (F-box protein 30)
- Ghrhr (growth hormone releasing hormone receptor)
- Gli2 (GLI family zinc finger 2)
- Gli3 (GLI family zinc finger 3)
- Gpat4 (glycerol-3-phosphate acyltransferase 4)
- Hoxa9 (homeobox A9)
- Hoxb9 (homeo box B9)
- Hoxd9 (homeo box D9)
- Igf1 (insulin-like growth factor 1)
- Igf1r (insulin-like growth factor 1 receptor)
- Irs1 (insulin receptor substrate 1)
- Irs2 (insulin receptor substrate 2)
- Lef1 (lymphoid enhancer binding factor 1)
- Mst1 (macrophage stimulating 1)
- Nme1 (NME/NM23 nucleoside diphosphate kinase 1)
- Nrg3 (neuregulin 3)
- Ntn1 (netrin 1)
- Pgr (progesterone receptor)
- Ptch1 (patched 1)
- Stat5a (signal transducer and activator of transcription 5A)
- Tgfb1 (transforming growth factor, beta 1)
- Tgfb3 (transforming growth factor, beta 3)
- Wnt3a (Wnt family member 3A)

Genes annotated directly: involved in, IBA (17):
Prl8a9, Prl5a1, Prl2b1, Prl2a1, Prl7b1, Prl7c1, Prl3c1, Prl8a4, Prl8a7, Prl8a5, Prl7d1, Prl4a1, Prl3d4, Prl3b1, Prl7a3, Prl3d1l1, Prl6a1

Further genes annotated to more specific terms (135):
- Slc29a1 (solute carrier family 29 member 1)
- Zfp703 (zinc finger protein 703)
- Elf5 (E74 like ETS transcription factor 5)
- Pax3 (paired box 3)
- Fgf2 (fibroblast growth factor 2)
- Btrc (beta-transducin repeat containing E3 ubiquitin protein ligase)
- Slc12a2 (solute carrier family 12 member 2)
- Hoxa5 (homeo box A5)
- mt-Co2 (cytochrome c oxidase II, mitochondrial)
- Rln1 (relaxin 1)
- Kalrn (kalirin, RhoGEF kinase)
- Wnt4 (Wnt family member 4)
- Bsx (brain specific homeobox)
- Got2 (glutamic-oxaloacetic transaminase 2)
- Eif2ak3 (eukaryotic translation initiation factor 2 alpha kinase 3)
- Med1 (mediator complex subunit 1)
- Mapk1 (mitogen activated protein kinase 1)
- Nr3c1 (nuclear receptor subfamily 3, group C, member 1)
- Sfrp4 (secreted frizzled-related protein 4)
- Mir222 (microRNA 222)
- Chuk (component of inhibitor of nuclear factor kappa B kinase complex)
- Orai1 (ORAI calcium release-activated calcium modulator 1)
- Lrp6 (LDL receptor related protein 6)
- Rxfp1 (relaxin family peptide receptor 1)
- Ncoa3 (nuclear receptor coactivator 3)
- Src (SRC proto-oncogene, non-receptor tyrosine kinase)
- Lats1 (large tumor suppressor kinase 1)
- Cp (ceruloplasmin)
- Robo1 (roundabout guidance receptor 1)
- Foxf1 (forkhead box F1)
- Jak2 (Janus kinase 2)
- Ncor1 (nuclear receptor co-repressor 1)
- Oxt (oxytocin/neurophysin I prepropeptide)
- Perp (p53 apoptosis effector related to PMP22)
- Ncoa1 (nuclear receptor coactivator 1)
- Gc (vitamin D binding protein)
- Tfap2c (transcription factor AP-2 gamma)
- Usf2 (upstream transcription factor 2, c-fos interacting)
- Vdr (vitamin D receptor)
- Prlr (prolactin receptor)
- Msx2 (msh homeobox 2)
- Tbx2 (T-box transcription factor 2)
- Kdm5b (lysine demethylase 5B)
- Aprt (adenine phosphoribosyl transferase)
- Ppat (phosphoribosyl pyrophosphate amidotransferase)
- Asz1 (ankyrin repeat, SAM and basic leucine zipper domain containing 1)
- Bmp4 (bone morphogenetic protein 4)
- Serpinc1 (serpin family C member 1)
- Sostdc1 (sclerostin domain containing 1)
- Ar (androgen receptor)
- Irf6 (interferon regulatory factor 6)
- Epha2 (Eph receptor A2)
- Egf (epidermal growth factor)
- Tgfbr2 (transforming growth factor, beta receptor 2)
- Uprt (uracil phosphoribosyltransferase homolog)
- Afap1 (actin filament associated protein 1)
- Atp2b2 (ATPase plasma membrane Ca2+ transporting 2)
- Atp2c2 (ATPase secretory pathway Ca2+ transporting 2)
- Phb2 (prohibitin 2)
- Umps (uridine monophosphate synthetase)
- Abcb1a (ATP binding cassette subfamily B member 1A)
- Areg (amphiregulin)
- Oxtr (oxytocin receptor)
- Smo (smoothened, frizzled class receptor)
- Etv4 (ETS variant transcription factor 4)
- Atp7b (ATPase copper transporting beta)
- Cyp27b1 (cytochrome P450, family 27, subfamily b, polypeptide 1)
- Stat6 (signal transducer and activator of transcription 6)
- Slc22a4 (solute carrier family 22 member 4)
- Stat5b (signal transducer and activator of transcription 5B)
- Bcat2 (branched chain amino acid transaminase 2)
- Ddr1 (discoidin domain receptor tyrosine kinase 1)
- Wnt2 (Wnt family member 2)
- Csf1 (colony stimulating factor 1)
- Pml (PML nuclear body scaffold)
- Igfbp5 (insulin-like growth factor binding protein 5)
- Id2 (inhibitor of DNA binding 2)
- Zfas1 (ZNFX1 antisense RNA 1)
- Ccl11 (C-C motif chemokine ligand 11)
- Csn3 (casein kappa)
- Fut1 (fucosyltransferase 1)
- Cad (carbamoyl-phosphate synthetase 2, aspartate transcarbamylase, and dihydroorotase)
- Nfkb1 (nuclear factor kappa B subunit 1)
- Ncor2 (nuclear receptor co-repressor 2)
- Ppara (peroxisome proliferator activated receptor alpha)
- Fgf10 (fibroblast growth factor 10)
- Csn1s1 (casein alpha s1)
- Capn1 (calpain 1)
- Msx1 (msh homeobox 1)
- Agap2 (ArfGAP with GTPase domain, ankyrin repeat and PH domain 2)
- Slc6a3 (solute carrier family 6 member 3)
- Csn2 (casein beta)
- Abcb1b (ATP-binding cassette, sub-family B member 1B)
- Atp7a (ATPase copper transporting alpha)
- Slc29a2 (solute carrier family 29 member 2)
- Pthlh (parathyroid hormone-like hormone)
- Mir27a (microRNA 27a)
- Neurl1 (neuralized E3 ubiquitin protein ligase 1)
- Cdo1 (cysteine dioxygenase type 1)
- Mgmt (O-6-methylguanine-DNA methyltransferase)
- Elf3 (E74 like ETS transcription factor 3)
- Rplp0 (ribosomal protein lateral stalk subunit P0)
- Arg1 (arginase 1)
- Hif1a (hypoxia inducible factor 1 subunit alpha)
- Ccnd1 (cyclin D1)
- Wnt3 (Wnt family member 3)
- Slc30a4 (solute carrier family 30 member 4)
- Xdh (xanthine dehydrogenase)
- Slit2 (slit guidance ligand 2)
- Fgfr2 (fibroblast growth factor receptor 2)
- Tph1 (tryptophan hydroxylase 1)
- Wnt5a (Wnt family member 5A)
- Wnt7b (Wnt family member 7B)
- Ahr (aryl hydrocarbon receptor)
- Erbb3 (erb-b2 receptor tyrosine kinase 3)
- Foxb1 (forkhead box B1)
- Ccl2 (C-C motif chemokine ligand 2)
- Dhodh (dihydroorotate dehydrogenase)
- Met (MET proto-oncogene, receptor tyrosine kinase)
- Tnfrsf11a (TNF receptor superfamily member 11A)
- Gja1 (gap junction protein, alpha 1)
- Tnfsf11 (TNF superfamily member 11)
- Vegfa (vascular endothelial growth factor A)
- Cebpb (CCAAT/enhancer binding protein beta)
- Hk2 (hexokinase 2)
- Socs2 (suppressor of cytokine signaling 2)
- Esr1 (estrogen receptor 1)
- Tgfa (transforming growth factor alpha)
- Lrp5 (LDL receptor related protein 5)
- Zbtb7b (zinc finger and BTB domain containing 7B)
- Alas2 (5'-aminolevulinate synthase 2)
- Mtx1 (Metaxin 1)
- Erbb2 (erb-b2 receptor tyrosine kinase 2)
- Pmch (pro-melanin-concentrating hormone)
- Scrib (scribble planar cell polarity protein)
